Structure: adult fruitless pMP-a (female) neuron
Species: Drosophila melanogaster
Database: Alliance of Genome Resources curated wild-type expression
Description: Adult female fruitless neuron that develops from neuroblast DM1 (Ren et al., 2016) and has its cell body in the posterior medial protocerebrum (Cachero et al., 2010). There are approximately 21 of these cells per hemisphere (Cachero et al., 2010; Ren et al., 2016).
Identifier: FBbt:00110499
Synonyms: female pMP-a neuron
Parent terms: is a adult fruitless pMP-a neuron; part of female organism

Genes expressed here (1):
- fru (fruitless): (adult stage, in situ reporter) PMID:27618265; (adult stage, in situ reporter) PMID:20832311
